# Breast_Gatalica05_4genes

Organism: Homo sapiens
Source: GeneSigDB
Tissue: Breast
Study organism: Human
Platform: affy_HG-U95Av2
Source paper: PMID 15588851, Table31

Table 3 Genes located near the breakpoint regions (8p23 and 16q21) and their respective mRNA fold change Data obtained through manual cross-referencing of gene chip data showing 2-fold mRNA change or greater with OMIM and Celera data bases of genes located on chromosomes 8p21~p23.3 and 16q21~q24  as of August 12  2001.

Genes (4):
CDH5 DLC1 EGR3 LPL
